# negative regulation of toll-like receptor 9 signaling pathway

Organism: Canis lupus familiaris
Source: Gene Ontology annotations
Aspect: biological process
Evidence codes: IEA electronic annotation

Any process that stops, prevents, or reduces the frequency, rate, or extent of toll-like receptor 9 signaling pathway.

Genes annotated directly: involved in, IEA (5):
PPT1, GRAMD4, PLD4, PTPRS, PLD3

Identifier: GO:0034164
Synonyms: negative regulation of TLR9 signaling pathway; negative regulation of toll-like receptor 9 signalling pathway
Parent terms: is a regulation of toll-like receptor 9 signaling pathway; is a negative regulation of cytoplasmic pattern recognition receptor signaling pathway
Regulates: negatively regulates toll-like receptor 9 signaling pathway
